PMC7924267-media-9.xlsx-B Cell Up-Feature
Homo sapiens, Enrichr library Rummagene signatures

Study: PMC7924267
Set type: gene sets mined from supplementary tables of open-access papers
Resource: https://rummagene.com/

Labelled up (981):
ABCA7, ABCB4, ABI1, ACAP1, ACAP2, ACTA1, ADAM19, ADAM28, ADAMDEC1, ADAMTS6, ADD2, ADD3, ADGRG3, ADGRG5, ADK, ADNP, AFF3, AFTPH, AGPAT5, AHSA1, AICDA, AIM2, AKAP13, AKNA, AKT3,
ALOX5, AMFR, AMN1, ANAPC16, ANGPTL1, ANK3, ANKLE1, ANKRD11, ANKRD12, ANKRD13A, ANKRD33B, ANKRD34A, ANKRD44, ANKRD49, ANXA6, AP1G2, AP1S3, APBB1IP, APOBEC3B, APOBEC3D, APOBEC3F, APOBEC3G, APOBEC3H, ARAP2, ARG1,
ARHGAP15, ARHGAP17, ARHGAP24, ARHGAP25, ARHGAP30, ARHGAP45, ARHGAP9, ARHGDIB, ARHGEF1, ARID1B, ARID4B, ARID5B, ARL14EP, ARRDC5, ASB10, ATF7IP, ATM, ATOSA, ATP2A3, ATP2B1, ATP8A1, ATRNL1, ATRX, AUTS2, B4GALT1,
BACH2, BANK1, BANP, BASP1, BBX, BCL11A, BCL2, BEND4, BICD1, BIRC3, BIRC6, BLK, BLNK, BMP2K, BPTF, BRWD3, BSX, BTAF1, BTG1, BTK, BTLA, C1GALT1, C1QTNF9, C1QTNF9B, CACNA1E,
CACYBP, CAMK1D, CARD11, CARMIL2, CBFA2T3, CBLN3, CCDC136, CCDC141, CCDC18, CCDC194, CCDC50, CCDC6, CCDC88B, CCDC88C, CCDC91, CCER1, CCL27, CCND3, CCR6, CCR7, CCSER1, CD180, CD19, CD1D, CD200,
CD200R1, CD200R1L, CD22, CD27, CD300LD, CD33, CD37, CD40, CD47, CD48, CD52, CD53, CD69, CD70, CD72, CD74, CD79A, CD79B, CD83, CD96, CDC42SE1, CDC42SE2, CDK13, CDK14, CDK19,
CEACAM21, CELF2, CEND1, CEP120, CEP135, CEPT1, CGAS, CHD1, CHD2, CHD5, CHD7, CHIT1, CHORDC1, CHPT1, CHST11, CIITA, CLEC2D, CLNK, CLVS1, CMSS1, CNKSR2, CNOT6L, CNR1, CNR2, CNST,
CNTRL, COBLL1, COL19A1, COL4A3, COL4A4, COQ10A, CORO1A, COTL1, CPLX3, CPNE5, CR1, CR1L, CR2, CRACR2A, CREBRF, CRIP3, CRYBG1, CSGALNACT1, CSK, CSNK1E, CSNK1G3, CUL3, CWF19L2, CXCR4, CXCR5,
CYB561A3, CYB5R4, CYBA, CYFIP2, CYLD, CYP2A13, CYP2A6, CYP2A7, CYP2C18, CYP2C19, CYP2C9, CYRIA, CYRIB, CYSLTR1, CYTH1, CYTIP, DAPP1, DBNL, DDX17, DDX5, DDX6, DEF6, DEFA5, DENND1C, DENND3,
DENND4A, DENND5B, DGKA, DGKD, DHTKD1, DIP2B, DIPK1A, DMXL1, DNAH8, DNAJB1, DOCK10, DOCK11, DOCK2, DOCK8, DPEP2, DPF3, DRAM2, DTNBP1, DTX1, DUS2, DUSP2, DYRK1A, E2F5, EAF2, EBF1,
EEIG1, EFCAB3, EHD3, EHMT1, EIF2AK3, EIF4E1B, EIF4G3, ELAVL2, ELF1, ELK4, ELMO1, ELOVL5, EMB, EML4, EML5, ENPP7, ENTPD1, ENTPD4, EPB41, EPS15, ERMN, EVI2B, EVL, EZR, FAM117A,
FAM117B, FAM131C, FAM13B, FAM169A, FAM3C, FAM91A1, FARP2, FBXL17, FBXO33, FBXO41, FBXW7, FCER2, FCGR2A, FCGR2B, FCGR2C, FCHO1, FCHSD2, FCMR, FCRL1, FCRL2, FCRL3, FCRL5, FCRLA, FFAR2, FFAR3,
FGD2, FGD3, FIG4, FKBP4, FLI1, FMNL1, FNBP1, FOXP1, FUBP1, FUT8, FXYD7, GABRG1, GABRG2, GALNT14, GALNTL6, GAPT, GATM, GDA, GDF7, GDI2, GDPD5, GEN1, GGA2, GINS4, GLCCI1,
GLIPR1, GLS, GNA12, GNB5, GNG2, GNG7, GPBP1, GPCPD1, GPR174, GPR183, GPR26, GPR42, GRAMD1C, GRAP, GRAP2, GRAPL, GRB2, GRIK3, GRK2, GRK3, GRK5, GRK6, GSAP, GYPA, GYPB,
GYPE, H2BC11, HCLS1, HDAC9, HEATR5B, HIP1R, HIVEP1, HIVEP2, HLA-DMB, HLA-DOB, HLA-DQA1, HLA-DQA2, HLA-DQB1, HLA-DQB2, HLA-DRB1, HLA-DRB3, HLA-DRB4, HLA-DRB5, HNRNPA2B1, HRG, HSH2D, HSP90AA1, HSP90AA4P, HSPA4, HSPH1,
HVCN1, IER5, IFNLR1, IFT57, IGLL1, IGLL5, IKZF1, IKZF3, IL16, IL23A, IL24, IMMP2L, INPP5D, INPP5F, INSYN2B, INTS6L, IQCB1, IQSEC1, IRAG2, IRF4, IRF8, ISG20, ITGA4, ITGB3BP, ITGB7,
ITPKB, ITPR1, ITSN2, JADE2, JADE3, JAK1, JAK3, JAM3, JARID2, JAZF1, JCHAIN, KAT2B, KAT6A, KBTBD8, KCNA5, KCNH8, KCNJ3, KCNN4, KCNQ5, KDM2B, KDM4C, KDM5A, KHDRBS2, KIF21B, KIF5C,
KLF12, KLF2, KLHL14, KLHL5, KLHL6, KMO, KMT2A, KMT2E, KRTAP5-10, KRTAP5-2, KRTAP5-7, KYNU, L1TD1, L3MBTL3, LAPTM5, LARGE1, LAT2, LAX1, LCN8, LCP1, LHPP, LILRA1, LILRA2, LILRA3, LILRA4,
LILRA6, LILRB1, LILRB2, LILRB5, LIPE, LIX1, LMBRD1, LNPEP, LPAR5, LPGAT1, LRBA, LRIF1, LRRC3C, LRRK1, LSM14A, LSM7, LSP1, LTB, LUC7L3, LY86, LY9, LYN, MALT1, MANBA, MAP3K1,
MAP4K1, MAP4K2, MAP4K4, MAPRE2, MARCHF1, MARCHF11, MARCHF3, MARCHF8, MARF1, MBD4, MBNL1, MBNL3, MBP, MCF2, MCM5, MCOLN2, MCPH1, MCTP2, MCUB, MDGA1, MDM4, MECP2, MED13L, MEF2A, MEF2C,
METTL21A, MEX3C, MFN1, MGAT5, MICA, MICAL3, MICB, MIS18BP1, MMD2, MNDA, MOB1A, MORC3, MPEG1, MPPED1, MS4A1, MS4A6A, MS4A6E, MSI2, MTFR1, MTMR1, MTPN, MTSS1, MYCBP2, MYH7, MYLIP,
MYO3B, MYO5A, MYT1, NCF1, NCF1B, NCF1C, NCF4, NCK2, NCKAP1L, NCOA3, NCR3, NEB, NEMP1, NETO1, NEXMIF, NFATC1, NFATC2, NFKB2, NGLY1, NIBAN3, NIN, NIPA2, NIPBL, NIPSNAP3A, NIPSNAP3B,
NKRF, NLRC3, NLRP1, NLRP6, NOP58, NOTCH2, NSD3, NSF, NSL1, NUP210, NUP88, ODF4, OFD1, OGA, OPN5, OR10T2, OR13A1, OR2L2, OR2L3, OR2L5, OR2L8, OR2V2, ORAI2, OSBPL10, OSBPL3,
OSTN, OXCT1, P2RX1, P2RY10, P2RY14, PACS1, PAN3, PAOX, PARP1, PARP8, PATL2, PAX5, PCDH9, PCF11, PCGF5, PCM1, PCSK7, PDCD4, PDCL2, PDE7A, PDE7B, PDS5A, PF4, PF4V1, PHF20,
PHF6, PHTF2, PIK3AP1, PIK3C2B, PIK3CA, PIK3CD, PIK3IP1, PIKFYVE, PIP4K2A, PIP5K1B, PLA2G2F, PLAC8, PLAG1, PLCG2, PLCL2, PLCXD1, PLEK, PLEKHA2, PLEKHF2, PLEKHG1, PLEKHO1, PLXNC1, PMAIP1, PNISR, PNMA3,
PNMA5, PNOC, POLG2, POU2AF1, POU2F2, POU3F1, POU4F3, PPFIBP2, PPHLN1, PPM1K, PPP1R16B, PPP1R2, PPP1R2B, PPP1R2P1, PPP3CA, PPP3CC, PRAG1, PRDM2, PRDM4, PREX1, PRKACB, PRKCB, PRKD3, PRRC2C, PRSS1,
PRSS2, PRSS3, PRSS3P2, PSIP1, PSPC1, PTGDR2, PTK2B, PTPN1, PTPN22, PTPN6, PTPN7, PTPRC, PUM2, PXK, PYHIN1, QRSL1, QSOX2, RAB30, RAB39B, RAB8B, RABEP1, RABEP2, RABGAP1L, RAC2, RADX,
RALGPS2, RANBP2, RAP1GDS1, RAPGEF1, RASA2, RASA3, RASAL3, RASGRP1, RASGRP2, RASGRP3, RASSF2, RASSF3, RB1, RBM26, RBM33, RBM6, RCSD1, REL, RELT, RERE, RESF1, RFX3, RFX7, RGS7, RHBDD1,
RHBDF2, RHOH, RIC3, RICTOR, RIPOR1, RIPOR2, RMP64, RNASEH2B, RNF19A, RPA2, RPS6KA5, RRAS2, RUBCN, RUBCNL, RUNX3, SARAF, SASH3, SCIMP, SCML4, SCN3A, SCRN1, SEC62, SEL1L3, SELL, SEMA4B,
SEMA4D, SEMA7A, SENP7, SEPTIN1, SEPTIN6, SEPTIN7, SERPINA9, SESN3, SETBP1, SETX, SFI1, SFMBT1, SFMBT2, SFRP5, SGO1, SGPP1, SH2B2, SH2D5, SH3BGRL, SH3KBP1, SHISA8, SHISAL2A, SHOC2, SIDT1, SIGLEC14,
SIGLEC5, SIGLEC6, SIK3, SINHCAF, SIPA1, SIPA1L1, SIPA1L3, SIT1, SKAP1, SKAP2, SLAMF1, SLAMF6, SLC12A6, SLC14A1, SLC15A2, SLC15A4, SLC16A7, SLC17A4, SLC25A38, SLC25A42, SLC38A1, SLC38A11, SLC39A10, SLC44A2, SLC4A7,
SLC6A16, SLC9A7, SMAD3, SMAP2, SMC6, SMCHD1, SNX10, SNX2, SNX20, SNX25, SNX29, SNX29P2, SNX8, SNX9, SORL1, SOX11, SP100, SP110, SP140, SP140L, SP4, SPIB, SPOCK2, SPOPL, SPPL2B,
SREBF2, SRPK2, SSH2, SSPN, ST6GAL1, ST6GALNAC3, ST8SIA4, STAG1, STAG2, STAG3, STAMBPL1, STAP1, STIM1, STIM2, STK10, STK17B, STK26, STK4, STRBP, STX7, SUCLG2, SUSD3, SWAP70, SYCE1, SYK,
SYNE3, SYNRG, SYT1, SYTL1, TAB2, TAF4B, TAF7, TAFA3, TAGAP, TAL2, TANK, TBC1D10C, TBC1D22A, TBC1D5, TBC1D9, TBL1X, TBL1Y, TCF3, TCL1A, TENT5C, TEX15, TEX48, TFEB, TFEC, THEMIS2,
THOC3, TLE1, TLK1, TLR1, TLR7, TMC6, TMC8, TMED8, TMEM131, TMEM131L, TMEM154, TMEM156, TMEM243, TMEM71, TMPO, TNF, TNFAIP8, TNFRSF10A, TNFRSF10B, TNFRSF10C, TNFRSF10D, TNFRSF13B, TNFRSF13C, TNK2, TNP2,
TNRC6B, TNRC6C, TOX, TP53INP1, TPD52, TPK1, TPTEP2-CSNK1E, TRAF3, TRAF3IP3, TRAF5, TRAK1, TRAPPC10, TRAPPC9, TRIM43, TRIM43B, TRIM49, TRIM49B, TRIM49C, TRIM49D1, TRIM49D2, TRIM51, TRIM51G, TRIM64, TRIM64B, TRIM64C,
TRIM77, TRIO, TSBP1, TSC22D3, TSPAN33, TTC13, TTC24, TTC9, TTN, TUBA4A, TULP4, TUT4, TXLNB, TXNIP, UBAC2, UBE2E2, UBE2N, UBE2NL, UBE2QL1, UGT8, UHRF2, UPF2, USP10, USP15, USP24,
USP3, USP34, USP6NL, USP9Y, USPL1, UST, UTY, UVRAG, VAV1, VAV2, VAV3, VCPKMT, VOPP1, VPREB3, VPS13C, VSX1, WAC, WASHC4, WDFY4, WDR37, WEE1, WIPF1, WNT16, XKR6, XPO6,
XYLT1, ZBTB1, ZBTB18, ZBTB20, ZBTB32, ZC3H12B, ZC3H12D, ZC3HAV1, ZCCHC7, ZDHHC19, ZDHHC21, ZEB2, ZFAND6, ZFAT, ZHX2, ZNF107, ZNF208, ZNF250, ZNF292, ZNF318, ZNF644, ZNF729, ZNF821, ZNF827, ZNF831,
ZNF91, ZNF99, ZSCAN5A, ZSCAN5B, ZSCAN5C, ZSCAN5DP
